# rno-miR-3075

Organism: Rattus norvegicus
Source: miRDB v6.0
Method: targets predicted by MirTarget, scored from 50 to 100; a score above 80 is most likely real

Predicted targets, score 80 to 90 (36):
- Tafa5 (TAFA chemokine like family member 5)
- Uap1l1 (UDP-N-acetylglucosamine pyrophosphorylase 1 like 1)
- Tppp3 (tubulin polymerization-promoting protein family member 3)
- Dmbt1 (deleted in malignant brain tumors 1)
- Zfp707l1 (zinc finger protein 707-like 1)
- Reep4 (receptor accessory protein 4)
- Snrpa (small nuclear ribonucleoprotein polypeptide A)
- Rabgap1 (RAB GTPase activating protein 1)
- Blnk (B-cell linker)
- Tspan31 (tetraspanin 31)
- Nans (N-acetylneuraminate synthase)
- Ngb (neuroglobin)
- Klhl29 (kelch-like family member 29)
- Phlpp1 (PH domain and leucine rich repeat protein phosphatase 1)
- Tent5c (terminal nucleotidyltransferase 5C)
- Dnajc11 (DnaJ heat shock protein family (Hsp40) member C11)
- Eif2ak2 (eukaryotic translation initiation factor 2-alpha kinase 2)
- Clec9a (C-type lectin domain containing 9A)
- Sdc3 (syndecan 3)
- Hdgf (heparin binding growth factor)
- Pdap1 (PDGFA associated protein 1)
- C1qtnf7 (C1q and TNF related 7)
- Tmem198b (transmembrane protein 198b)
- Tbc1d25 (TBC1 domain family, member 25)
- Ddi2 (DDI proteasomal shuttling factor 2)
- Rnf151 (ring finger protein 151)
- Spmap2l (sperm microtubule associated protein 2 like)
- Tgfbr1 (transforming growth factor, beta receptor 1)
- Trappc6a (trafficking protein particle complex subunit 6A)
- Glg1 (golgi glycoprotein 1)
- Kcnma1 (potassium calcium-activated channel subfamily M alpha 1)
- Olfml3 (olfactomedin-like 3)
- Ptpn5 (protein tyrosine phosphatase, non-receptor type 5)
- C1h11orf98 (similar to human chromosome 11 open reading frame 98)
- Atp1b4 (ATPase Na+/K+ transporting family member beta 4)
- Atp2b2 (ATPase plasma membrane Ca2+ transporting 2)

Predicted targets, score 90 to 100 (13):
- Adora3 (adenosine A3 receptor)
- Agfg2 (ArfGAP with FG repeats 2)
- Col11a1 (collagen type XI alpha 1 chain)
- Heyl (hes-related family bHLH transcription factor with YRPW motif-like)
- Hs3st5 (heparan sulfate-glucosamine 3-sulfotransferase 5)
- Inpp5f (inositol polyphosphate-5-phosphatase F)
- Me1 (malic enzyme 1)
- Mettl9 (methyltransferase 9, His-X-His N1(pi)-histidine)
- Pnpo (pyridoxamine 5'-phosphate oxidase)
- Slbpl (stem-loop binding protein like)
- Sod3 (superoxide dismutase 3)
- Tmem14a (transmembrane protein 14A)
- Utp18 (UTP18 small subunit processome component)

Transcript models since retired from RefSeq, score 80 or more (2):
- NM_001302755
- NM_012896
